hematopoietic stem cell proliferation
Danio rerio, FishEnrichr library Phenotype GeneRIF

Set type: genes linked to the term through PubMed papers that mention both

Genes (13):
cxcl8a, cyp27b1, fam49a, klf6a, mmp2, mmp9, ndrg1b, nr3c1, ptenb, rad51, urb2, vdra, wnt9a
